Exc L3-5 FEZF2 LINC01107, allen brain
Homo sapiens, Human Reference Atlas ASCT+B tables

Located in: Primary motor cortex
Organ: allen brain
References: Bakken, Trygve E et al. 2021. “Comparative Cellular Analysis of Motor Cortex in Human, Marmoset and Mouse.” Nature 598 (7879): 111–19. https://doi.org/10.1038/s41586-021-03465-8.; https://doi.org/10.1038/s41586-021-03465-8

Gene markers (2):
- BTNL9 (butyrophilin like 9)
- EDNRB (endothelin receptor type B)
